Organism: Macaca mulatta
Source: Gene Ontology annotations
Aspect: biological process
Evidence codes: IEA electronic annotation

Genes annotated directly: involved in, IEA (5):
- NOS3 (nitric oxide synthase 3)
- AKT1 (AKT serine/threonine kinase 1)
- CITED2 (Cbp/p300 interacting transactivator with Glu/Asp rich carboxy-terminal domain 2)
- GPR68 (G protein-coupled receptor 68)
- P2RX4 (purinergic receptor P2X 4)

Further genes annotated to more specific terms (22):
ADCY9, ADCY1, MTSS1, ADCY5, KLF2, ABCA1, KLF4, SOCS5, SMAD7, ADCY7, NFE2L2, MAPK7, PLEC, ADCY2, ADCY8, HAS2, ADCY4, ADCY6, ADCY3, PKD2, SMAD6, HDAC3

GO term: response to fluid shear stress
Any process that results in a change in state or activity of a cell or an organism (in terms of movement, secretion, enzyme production, gene expression, etc.) as a result of a fluid shear stress stimulus. Fluid shear stress is the force acting on an object in a system where the fluid is moving across a solid surface.
Identifier: GO:0034405
Parent terms: is a response to stress
Child terms with annotated genes: response to laminar fluid shear stress (16); cellular response to fluid shear stress (19)
